Organism: Homo sapiens
Source: Harmonizome dataset GeneRIF Biological Term Annotations
Set type: biological term
Association: gene-biological term associations from literature-supported statements describing functions of genes
Measurement: association by literature curation

Genes (13):
TGFB1, SMAD3, COL5A2, TGFBR2, TGFBR1, MMP9, MYLK, COL3A1, PRKG1, FBN1, MYH11, SERPINA1, ACTA2

Gene set: dissections
The separation and isolation of tissues for surgical purposes, or for the analysis or study of their structures. (Experimental Factor Ontology, EFO_0003856)
